RNA transport
Xenopus tropicalis, Gene Ontology annotations

The directed movement of RNA, ribonucleic acids, into, out of or within a cell, or between cells, by means of some agent such as a transporter or pore.

Identifier: GO:0050658
Parent terms: is a nucleic acid transport; is a establishment of RNA localization
Child terms with annotated genes: RNA import into nucleus (2); RNA export from nucleus (48); RNA import into mitochondrion (1); mRNA transport (40); snRNA transport (4); tRNA transport (3)
Aspect: biological process
Evidence codes: IBA biological aspect of ancestor

Genes annotated directly (2):
- sidt1 (SID1 transmembrane family member 1): involved in, IBA
- sidt2 (SID1 transmembrane family member 2): involved in, IBA

Further genes annotated to more specific terms (57):
- alyref (Aly/REF export factor)
- ddx19b (DEAD-box helicase 19B)
- ddx25 (DEAD-box helicase 25)
- ddx39a (DEAD-box helicase 39A)
- ddx39b (DEAD-box helicase 39B)
- eny2 (enhancer of yellow 2 homolog)
- exd3 (exonuclease 3'-5' domain containing 3)
- fmr1 (fragile X messenger ribonucleoprotein 1)
- frx1l (FMR1 autosomal homolog 1)
- fxr1 (FMR1 autosomal homolog 1)
- fyttd1 (forty-two-three domain containing 1)
- gle1 (GLE1, RNA export mediator)
- iws1 (IWS1, SUPT6H interacting protein)
- LOC100486598 (exportin-5)
- LOC100487104
- LOC100490733 (nuclear RNA export factor 1)
- LOC100497901 (UAP56-interacting factor)
- mcm3ap (minichromosome maintenance complex component 3 associated protein)
- ncbp1 (nuclear cap binding protein subunit 1)
- ncbp2 (nuclear cap binding protein subunit 2)
- nol6 (nucleolar protein 6)
- nup107 (nucleoporin 107kDa)
- nup133 (nucleoporin 133kDa)
- nup153 (nucleoporin 153kDa)
- nup155 (nucleoporin 155kDa)
- nup188 (nucleoporin 188kDa)
- nup214 (nucleoporin 214)
- nup35 (nucleoporin 35kDa)
- nup62 (nucleoporin 62kDa)
- nup85 (nucleoporin 85kDa)
- nup88 (nucleoporin 88kDa)
- nup93 (nucleoporin 93kDa)
- nup98 (nucleoporin 98)
- nutf2 (nuclear transport factor 2)
- nxf1 (nuclear RNA export factor 1)
- nxt2 (nuclear transport factor 2-like export factor 2)
- pcid2 (PCI domain containing 2)
- phax (phosphorylated adaptor for RNA export)
- poldip3 (polymerase (DNA-directed), delta interacting protein 3)
- rae1 (ribonucleic acid export 1)
- ran (RAN, member RAS oncogene family)
- sarnp (SAP domain containing ribonucleoprotein)
- sem1 (SEM1 26S proteasome subunit)
- slbp (stem-loop histone mRNA binding protein)
- snupn (snurportin 1)
- thoc1 (THO complex 1 protein)
- thoc2 (THO complex 2)
- thoc3 (THO complex 3)
- thoc5 (THO complex 5)
- thoc6 (THO complex 6)
- thoc7 (THO complex 7)
- tomm20 (translocase of outer mitochondrial membrane 20 homolog)
- tpr (translocated promoter region, nuclear basket protein)
- xpo5 (exportin 5)
- xpo5.2 (exportin 5, gene 2)
- xpot (exportin, tRNA)
- zc3h11a (zinc finger CCCH-type containing 11A)
